# PNISR

Organism: Homo sapiens
Source: miEAA, miRTarBase mature

microRNAs (63):
hsa-miR-548aa, hsa-miR-7-2-3p, hsa-miR-6081, hsa-miR-7-5p, hsa-miR-424-5p, hsa-miR-107, hsa-miR-4696, hsa-miR-4735-3p, hsa-miR-548n, hsa-miR-890, hsa-miR-548c-3p, hsa-miR-548k, hsa-miR-548t-3p, hsa-miR-6124, hsa-miR-15b-5p, hsa-miR-4282, hsa-miR-3128, hsa-miR-302c-5p, hsa-miR-4720-5p, hsa-miR-7158-3p, hsa-miR-182-5p, hsa-miR-6504-3p, hsa-miR-4744, hsa-miR-103a-3p, hsa-miR-4766-5p,
hsa-miR-4310, hsa-miR-3123, hsa-miR-18b-5p, hsa-miR-195-5p, hsa-miR-3978, hsa-miR-3126-3p, hsa-miR-6868-5p, hsa-miR-4799-3p, hsa-miR-548av-5p, hsa-miR-6838-5p, hsa-miR-4311, hsa-miR-5588-5p, hsa-miR-3148, hsa-miR-583, hsa-miR-495-3p, hsa-miR-548as-3p, hsa-miR-548ap-3p, hsa-miR-548ay-3p, hsa-miR-7-1-3p, hsa-miR-3662, hsa-miR-4470, hsa-miR-7157-5p, hsa-miR-3163, hsa-miR-18a-5p, hsa-miR-5688,
hsa-miR-5197-5p, hsa-miR-6874-5p, hsa-miR-432-5p, hsa-miR-548at-3p, hsa-miR-378a-3p, hsa-miR-497-5p, hsa-miR-16-5p, hsa-miR-1276, hsa-miR-3622b-5p, hsa-miR-3646, hsa-miR-15a-5p, hsa-miR-8054, hsa-miR-323a-3p
